Edinburgh malformation syndrome
Homo sapiens, Enrichr library Rare Diseases GeneRIF ARCHS4 Predictions

Set type: genes associated with a disease
Resource: https://www.ncbi.nlm.nih.gov/gene/about-generif

Genes (200):
HCFC1, PTPN11, LMNB1, EPB41L2, HEATR1, TRRAP, PRKDC, NUP153, TRIM28, TASOR2, FAM168B, POFUT1, MYO1C, FUBP3, HYOU1, LAMB2, MTOR, XPO1, SEC61A1, IPO7, PTBP1, GCN1, SRRM2, TPR, KIF2C,
HNRNPUL1, SMG5, LAMB1, GTF2I, EP400, GBF1, MAP4, PIP5K1A, CALR, COL4A2, AFF4, CTNND1, HUWE1, XPOT, CANX, ANKRD52, CLTC, SNRNP200, MCM3AP, HDLBP, FLNA, KDM3B, AMOTL1, SCRIB, MPRIP,
POFUT2, SPAG5, BAZ1B, EIF3B, NCAPD2, RRBP1, HMGXB3, EIF3C, UBP1, TRIP12, GPR107, EIF3A, TEAD1, CCAR2, CNOT12, TPM4, CARM1, ABL1, CDC42BPB, VCL, NDST1, SERPINH1, ERF, SND1, CKAP5,
DHX9, SMARCD1, NACC1, PRC1, NSD1, CNOT1, FOXM1, URB1, KIRREL1, MRC2, GATAD2A, HERC2, CAPRIN1, LRRC59, INTS1, DVL3, INCENP, NOP9, NCOR2, UGGT1, SCAF1, PKM, AP2B1, PLXNB2, LAMC1,
FAM120A, ARHGAP11A, DDX42, BLTP2, ACIN1, RANBP2, ASCC3, EEF2, PRPF8, HIRA, NCAPG2, U2AF2, TCF20, TRIO, UBA1, PTK7, SF3B3, RAD23B, FSCN1, ZDHHC5, TPX2, NFE2L1, UBR4, NOTCH2, NUP188,
HDGF, KHSRP, GANAB, TAOK2, PRRC2B, ACTN4, SLC4A2, ECPAS, VARS1, KPNB1, YBX1, LONP1, USP5, NOMO1, UPF1, DAG1, DYNC1H1, ACACA, SUPT6H, MDC1, EIF4G1, FKBP10, COPA, ARHGAP35, PHRF1,
SEC16A, HNRNPU, ILF3, MYBBP1A, GALNT2, IPO5, BAG6, UBE3C, POLE, TAF15, ZNF664, SELENON, SLC39A7, HNRNPL, ZC3H7B, GTF3C1, LARP1, UBTF, CTNNA1, DIDO1, IQGAP3, FSTL1, MLEC, AP3D1, KDM5C,
NSD2, VCP, CHD4, AHCTF1, MKI67, LMNB2, DDB1, PRRC2A, MYH9, ICMT, RACGAP1, CLIC4, SRCAP, NONO, CDK5RAP2, SSRP1, SMC4, INPPL1, KIFC1, PXDN, CAD, GPC1, AKT1, NUP205, COL5A1
